Organism: Homo sapiens
Source: miRecords validated targets

Validated targets (1):
- KMT5A (lysine methyltransferase 5A): PMID 19789321

microRNA: hsa-miR-502-5p
